cfa-miR-363
Canis lupus familiaris, miRDB v6.0

Method: targets predicted by MirTarget, scored from 50 to 100; a score above 80 is most likely real

Predicted targets, score 80 to 90 (90):
ADAMTSL1, ARMC1, ARRDC3, BCAT2, BSDC1, C11H5orf24, C3AR1, CADM2, CDK16, CEP41, CFAP210, CNIH1, CNTN1, CPEB2, DDX3X, DSC2, DUS2, DUSP5, DYNLT3, ERGIC2, EVI5, FAM20C, FHL2, FILIP1, FKBP1A,
FOSL2, FOXN2, FXR1, GFPT2, GPR180, HIVEP1, HPS6, IDH1, IRAK1, ISCA1, ITGA5, ITGA6, ITPR1, KIFBP, KNTC1, LMBR1L, LONRF3, LYST, MAP1B, MAPK8, MFHAS1, MYCBP2, NEFL, NUP43, PDE10A,
PDZD8, PIAS4, PITPNA, PKDCC, PLEKHA1, PNISR, PPP1R12A, PPP1R12C, PRKAR1B, PTGER4, RBM27, RBPMS2, RFC4, RGL1, RIMS2, RRN3, SESN3, SGPP1, SH3D19, SLC25A16, SLC25A51, SNAPC1, SNN, SNX31, SPRYD4,
SSBP2, STAT2, STRN3, SYNJ1, TBL1XR1, TCF21, TMOD3, TTC9, TULP4, UBXN4, UGP2, USP36, WARS1, WDFY3, ZNF287

Predicted targets, score 90 to 100 (48):
- BLTP1 (bridge-like lipid transfer protein family member 1)
- MORC3 (MORC family CW-type zinc finger 3)
- TMF1 (TATA element modulatory factor 1)
- DNAJB9 (DnaJ heat shock protein family (Hsp40) member B9)
- MIA3 (MIA SH3 domain ER export factor 3)
- BTG2 (BTG anti-proliferation factor 2)
- OSBPL8 (oxysterol binding protein like 8)
- PPP1R37 (protein phosphatase 1 regulatory subunit 37)
- C31H21orf91 (chromosome 31 C21orf91 homolog)
- NEFH (neurofilament heavy chain)
- NSF (N-ethylmaleimide sensitive factor, vesicle fusing ATPase)
- RHPN2 (rhophilin Rho GTPase binding protein 2)
- APPL1 (adaptor protein, phosphotyrosine interacting with PH domain and leucine zipper 1)
- PIKFYVE (phosphoinositide kinase, FYVE-type zinc finger containing)
- RNF180 (ring finger protein 180)
- B3GALT2 (beta-1,3-galactosyltransferase 2)
- ZFC3H1 (zinc finger C3H1-type containing)
- HIPK3 (homeodomain interacting protein kinase 3)
- PTPRD (protein tyrosine phosphatase receptor type D)
- EPG5 (ectopic P-granules 5 autophagy tethering factor)
- DCAF6 (DDB1 and CUL4 associated factor 6)
- CD69 (CD69 molecule)
- USP28 (ubiquitin specific peptidase 28)
- UBE2W (ubiquitin conjugating enzyme E2 W)
- DMXL1 (Dmx like 1)
- DOCK9 (dedicator of cytokinesis 9)
- PTPRO (protein tyrosine phosphatase receptor type O)
- PRSS12 (serine protease 12)
- CBLN4 (cerebellin 4 precursor)
- TEF (TEF transcription factor, PAR bZIP family member)
- PPCS (phosphopantothenoylcysteine synthetase)
- PTAR1 (protein prenyltransferase alpha subunit repeat containing 1)
- TECPR2 (tectonin beta-propeller repeat containing 2)
- IBTK (inhibitor of Bruton tyrosine kinase)
- SNX13 (sorting nexin 13)
- FNIP1 (folliculin interacting protein 1)
- EDEM1 (ER degradation enhancing alpha-mannosidase like protein 1)
- GOLGA3 (golgin A3)
- FBXW7 (F-box and WD repeat domain containing 7)
- KMT5B (lysine methyltransferase 5B)
- ITPRID2 (ITPR interacting domain containing 2)
- AARS1 (alanyl-tRNA synthetase 1)
- PCOLCE2 (procollagen C-endopeptidase enhancer 2)
- FBN1 (fibrillin 1)
- RAB23 (RAB23, member RAS oncogene family)
- NEFM (neurofilament medium chain)
- FNIP2 (folliculin interacting protein 2)
- PP2D1 (protein phosphatase 2C like domain containing 1)

Transcript models since retired from RefSeq, score 80 or more (286):
XM_844815 XM_014106311 XM_546290 XM_014113109 XM_005640475 XM_546269 XM_005616531 XM_014106291 XM_005637817 XM_850902 XM_005617432 XM_540978 XM_014106287 XM_005616530 XM_014117469 XM_003639531 XM_014109376 XM_014114022 XM_534280 XM_014107712 XM_005640411 XM_005633288 XM_014106305 XM_005635626 XM_014108544
XM_014108545 XM_014106283 XM_005623010 XM_005618187 XM_014121564 XM_014109679 XM_005617434 XM_005627854 XM_857127 XM_005627853 XM_014117757 XM_014121158 XM_014106284 XM_014112696 XM_014112601 XM_536048 XM_005637937 XM_014109680 XM_014106307 XM_014106310 XM_005619241 XM_014108543 XM_005629393 XM_005627859 XM_535424
XM_014119502 XM_014106315 XM_014108899 XM_014109378 XM_014111065 XM_014106303 XM_014110380 XM_540737 XM_014115530 XM_005640037 XM_005615565 XM_005638775 XM_014118568 XM_014112608 XM_005636806 XM_014118564 XM_014115625 XM_014112695 XM_005639941 XM_536337 XM_014111901 XM_005640472 XM_014112606 XM_014110784 XM_005618188
XM_014115910 XM_014115487 XM_014118571 XM_014118572 XM_014116156 XM_005638773 XM_014108915 XM_535503 XM_014108542 XM_005640038 XM_014118561 XM_005619757 XM_014117753 XM_005618246 XM_848080 XM_005629169 XM_014113092 XM_014118562 XM_014121537 XM_014122030 XM_005615545 XM_005638474 XM_014112604 XM_014106304 XM_014118559
XM_014112966 XM_014106285 XM_541589 XM_003434524 XM_539054 XM_014110859 XM_005621925 XM_014119546 XM_536008 XM_005636009 XM_014118560 XM_014111060 XM_014115526 XM_014118123 XM_014109682 XM_014112077 XM_014106497 XM_005630111 XM_014120421 XM_014112603 XM_014110382 XM_014106312 XM_005640474 XM_005627571 XM_005621919
XM_014121584 XM_014107993 XM_014117468 XM_014116157 XM_014113096 XM_014106302 XM_014108917 XM_005626014 XM_014118563 XM_014121411 XM_014107476 XM_005620084 XM_014119552 XM_014109725 XM_005636006 XM_014106309 XM_014108916 XM_005636012 XM_014109681 XM_005640594 XM_537352 XM_014114432 XM_546411 XM_014110615 XM_014107997
XM_005615566 XM_005631964 XM_005627084 XM_005629168 XM_014106294 XM_014122244 XM_005637936 XM_014122446 XM_846737 XM_014118573 XM_014118570 XM_005627570 XM_014112605 XM_014118574 XM_014117756 XM_005628957 XM_005620800 XM_532872 XM_014117755 XM_545196 XM_014106306 XM_014116422 XM_014118566 XM_005629384 XM_003432014
XM_014109683 XM_005628956 XM_014106308 XM_843128 XM_014108918 XM_014108688 XM_014113099 XM_005636003 XM_005629339 XM_846431 XM_014107995 XM_014107996 XM_014114065 XM_547027 XM_005636010 XM_014112602 XM_005640040 XM_014113411 XM_014119573 XM_005636011 XM_005626996 XM_005624676 XM_014118558 XM_014118170 XM_014120548
XM_005636008 XM_003434973 XM_014122424 XM_005627538 XM_014117786 XM_014116420 XM_536512 XM_545878 XM_005627569 XM_014108914 XM_014106301 XM_014107994 XM_843331 XM_014106295 XM_014115529 XM_014106293 XM_014113107 XM_014117752 XM_005618223 XM_014111163 XM_014119551 XM_014113112 XM_014110785 XM_005633287 XM_005626841
XM_014106314 XM_014119572 XM_005627082 XM_005634727 XM_014118567 XM_851068 XM_014108546 XM_014119576 XM_845041 XM_005626657 XM_014106289 XM_546518 XM_014115525 XM_014114988 XM_005624201 XM_005621980 XM_541303 XM_534537 XM_014117754 XM_005620083 XM_005629173 XM_005633255 XM_014118569 XM_005637939 XM_005633257
XM_014115528 XM_005637882 XM_014113234 XM_014112600 XM_005627846 XM_014106272 XM_535606 XM_005628960 XM_545352 XM_005627848 XM_014110787 XM_005635352 XM_005628729 XM_005621282 XM_014116421 XM_005637938 XM_005618245 XM_005621922 XM_005637935 XM_014108600 XM_014106286 XM_005626153 XM_545293 XM_536209 XM_005630112
XM_014111900 XM_005628959 XM_005636004 XM_014112697 XM_014110788 XM_005626015 XM_005640473 XM_005627085 XM_005637940 XM_014121159 XM_014119426
